# Non-seminomatous germ cell tumor of testis ORPHA:363494

Organism: Homo sapiens
Source: Enrichr library Orphanet Augmented 2021
Set type: genes associated with a disease
Resource: http://www.orphadata.org/

Genes (102):
PRRG1, CD276, AMOTL2, GNA11, RHBDF1, YAP1, DOCK1, NCKAP1, PARVA, MPDZ, SOX9, EPHA2, ERRFI1, ADCY6, S100A16, RAI14, ADGRL2, SEPTIN10, ANTXR1, SPRY4, RND3, ITGAV, FAT1, NR2F2, PTPN21,
FERMT2, LGR4, PPIC, GNG12, COL4A2, WWTR1, EGFR, CDC42BPA, PLS3, BCAR1, LAMB1, COL12A1, SH3BP4, TEAD1, EPB41L1, PPFIBP1, SMARCA1, HSPA12A, RBFOX2, DAB2IP, SH3PXD2B, LIFR, CCND1, LAMC1, GPC1,
SNX7, MYO1B, SH3D19, NUAK1, PTPRG, MAGI1, STARD13, ETV5, FKBP10, ENAH, SCARA3, CHST3, NAV2, TPBG, CCN1, LRP6, PTPRF, KIRREL1, NES, CCN2, APBB2, LRP4, CLDN12, FRMD6, KITLG,
TANC1, UNC13B, KIAA1217, CASKIN2, MID1, CAMSAP2, LRIG3, TJP1, TEAD4, PCGF2, LRP11, CAP2, CTTNBP2NL, DENND2B, CTTN, DST, CDR2L, ASAP2, DCBLD2, EFNB2, LAMB2, RASAL2, CTNND1, TEAD3, SYDE1,
DDAH1, FKBP9
